# Complex Congenital Heart Disease

Organism: Homo sapiens
Source: Harmonizome dataset DisGeNET Gene-Disease Associations
Set type: disease
Association: gene-disease associations curated from genetic association studies
Measurement: genetic association by data aggregation from genome-wide association and other genetic association studies

Genes (7):
- NKX2-5 (NK2 homeobox 5)
- MTHFR (methylenetetrahydrofolate reductase)
- DNAAF1 (dynein axonemal assembly factor 1)
- SMAD2 (SMAD family member 2)
- ISL1 (ISL LIM homeobox 1)
- GATA6 (GATA binding protein 6)
- ANKS3 (ankyrin repeat and sterile alpha motif domain containing 3)

Link: https://www.disgenet.org/browser/0/1/0/C0744669
